Phenotype: increased protein localization to nuclear exosome focus
Species: Schizosaccharomyces pombe
Database: PomBase single-locus phenotype annotations
Description: A cell phenotype observed in the vegetative growth phase of the life cycle in which the localization of a protein to  nuclear exosome foci is increased. Nuclear exosome foci, also called Mmi1 foci, are small structures that form within the nucleus, and contain proteins involved in degrading meiosis-specific RNAs during the mitotic cell cycle, such as Mmi1, Iss10, and Red1.
Identifier: FYPO:0002964
Synonyms: increased protein localisation to nuclear exosome focus; increased protein localization to Mmi1 focus; increased protein localization to Mmi1 nuclear focus; increased protein localization to nuclear exosome foci; increased protein localization to nuclear exosome focus during vegetative growth
Parent terms: is a abnormal protein localization to nuclear exosome focus

Genes whose perturbation gives this phenotype (2):
- mei2 (RNA-binding protein Mei2): mei2-NLS (fusion_or_chimera, Overexpression, microscopy) PMID:16823445
- red1 (protein Red1): red1-L205R (amino_acid_mutation, Not assayed or wild type, cell growth assay) PMID:36002457
